# abnormal pancreas mesenchyme morphology

Organism: Mus musculus
Source: Mouse Genome Informatics, Mammalian Phenotype annotations of single-gene genotypes

any structural anomaly of the embryonic connective tissue made up of loosely aggregated mesenchymal cells, supported by interlaminar jelly, that gives rise to the developing pancreas

Genes whose perturbation gives this phenotype (1):
- Isl1 (ISL1 transcription factor, LIM/homeodomain): Isl1<tm1Tmj>/Isl1<tm1Tmj> PMID:9000074

Identifier: MP:0011265
Parent terms: is a abnormal pancreas development
